Organism: Caenorhabditis elegans
Source: WormEnrichr library Coexpression Predicted GO Biological Process 2018
Set type: genes predicted for the term from their co-expression with genes already linked to it

Genes (200):
aat-3 ace-2 acn-1 act-1 acy-3 aex-3 agef-1 ajm-1 aldo-1 alg-1 alp-1 apa-2 atgp-1 atx-2 B0198.3 bar-1 bli-3 blmp-1 C14B9.2 C14H10.3 C24A8.6 camt-1 cas-1 cdh-3 ceh-18
cfi-1 clec-78 cnt-1 col-76 col-99 copa-1 copb-1 copb-2 cpna-1 crb-1 cst-2 ctsa-2 daf-8 deb-1 dep-1 dlg-1 dpy-1 dpy-18 dre-1 dys-1 eat-17 eat-6 ebp-1 eef-1A.2 egl-10
egl-13 egl-15 egl-19 egl-30 egl-44 egl-8 elo-3 emb-9 epg-3 epi-1 eps-8 etr-1 exc-5 exc-7 F26A10.2 F43B10.1 F54D1.6 frm-3 gap-1 gap-2 gas-1 gbf-1 gck-3 gck-4 gon-1
got-1.2 gpb-1 grh-1 hda-4 hgap-2 hif-1 hlb-1 hxk-2 hxk-3 hyl-2 jac-1 jmjd-3.1 jph-1 K02F3.2 kcc-1 kcc-2 kin-2 klc-2 lam-2 let-2 let-268 let-4 let-653 let-805 lin-14
lin-17 lin-2 lin-42 lin-59 lrch-1 lrk-1 madd-2 magi-1 mbl-1 mca-3 meic-1 mig-6 mlk-1 mrp-1 myo-3 myrf-1 myrf-2 ncr-1 nep-2 nhl-1 nhr-3 nhx-4 nhx-8 nid-1 nkb-1
nol-6 par-1 pat-12 pat-2 pat-4 pde-6 pdi-2 peb-1 pezo-1 phy-2 plc-1 plx-1 plx-2 pry-1 ptp-3 pxn-2 rbc-1 rgl-1 rig-6 rpm-1 rrc-1 sca-1 sdha-1 sec-16A.2 sec-23
shn-1 slo-1 sma-5 sma-9 smp-2 soc-2 spc-1 sqd-1 sup-37 syg-1 syg-2 T04B8.5 tax-6 tbc-14 ten-1 tfg-1 tln-1 toca-1 tpa-1 tsg-101 tsp-14 ttx-1 tub-2 unc-11 unc-112
unc-116 unc-14 unc-16 unc-33 unc-34 unc-44 unc-51 unc-52 unc-53 unc-54 unc-68 unc-70 unc-73 unc-82 unc-83 uso-1 vab-10 vab-19 vps-50 Y41D4A.4 zag-1 ZC190.4 zfh-2 zfp-1 zoo-1

Gene list: negative regulation of supramolecular fiber organization (GO:1902904)
